# MPL

Organism: Homo sapiens
Source: Harmonizome dataset Pathway Commons Protein-Protein Interactions
Set type: interacting protein
Association: protein-protein associations from low-throughput or high-throughput protein-protein interaction data
Measurement: association by data aggregation

MPL proto-oncogene, thrombopoietin receptor. In 1990 an oncogene, v-mpl, was identified from the murine myeloproliferative leukemia virus that was capable of immortalizing bone marrow hematopoietic cells from different lineages. In 1992 the human homologue, named, c-mpl, was cloned. Sequence data revealed that c-mpl encoded a protein that was homologous with members of the hematopoietic receptor superfamily. Presence of anti-sense oligodeoxynucleotides of c-mpl inhibited megakaryocyte colony formation. The ligand for c-mpl, thrombopoietin, was cloned in 1994. Thrombopoietin was shown to be the major regulator of megakaryocytopoiesis and platelet formation. The protein encoded by the c-mpl gene, CD110, is a 635 amino acid transmembrane domain, with two extracellular cytokine receptor domains and two intracellular cytokine receptor box motifs . TPO-R deficient mice were severely thrombocytopenic, emphasizing the important role of CD110 and thrombopoietin in megakaryocyte and platelet formation. Upon binding of thrombopoietin CD110 is dimerized and the JAK family of non-receptor tyrosine kinases, as well as the STAT family, the MAPK family, the adaptor protein Shc and the receptors themselves become tyrosine phosphorylated. [provided by RefSeq, Jul 2008] (NCBI Entrez Gene Database, 4352)

Genes (11):
ANKRA2, ATXN2L, BAG3, IRS2, JAK2, NRF1, PTPN11, SHC1, SOCS1, THPO, YWHAQ

Link: http://www.ncbi.nlm.nih.gov/gene/4352
